Organism: Mus musculus
Source: miEAA, miRTarBase mature

microRNAs (25):
mmu-miR-1199-5p, mmu-miR-1198-5p, mmu-miR-511-3p, mmu-miR-466d-5p, mmu-miR-466e-5p, mmu-miR-1187, mmu-miR-466k, mmu-miR-706, mmu-miR-1970, mmu-miR-665-3p, mmu-miR-466a-5p, mmu-miR-466i-5p, mmu-miR-466p-5p, mmu-miR-5135, mmu-miR-599, mmu-miR-298-5p, mmu-miR-3089-5p, mmu-miR-1933-5p, mmu-miR-466l-5p, mmu-miR-709, mmu-miR-433-3p, mmu-miR-511-5p, mmu-miR-1195, mmu-miR-804, mmu-miR-532-5p

microRNA set: Supt7l
